GO term: cellular response to hydroperoxide
Species: Sus scrofa
Database: Gene Ontology annotations
Description: Any process that results in a change in state or activity of a cell (in terms of movement, secretion, enzyme production, gene expression, etc.) as a result of a hydroperoxide stimulus. Hydroperoxides are monosubstitution products of hydrogen peroxide, HOOH.
Identifier: GO:0071447
Parent terms: is a response to hydroperoxide; is a cellular response to oxidative stress; is a cellular response to oxygen-containing compound
Child terms with annotated genes: cellular response to lipid hydroperoxide (1)
Aspect: biological process
Evidence codes: IEA electronic annotation

Genes annotated directly (1):
- DAPK1 (death associated protein kinase 1): involved in, IEA

Further genes annotated to more specific terms (1):
- MGST1 (microsomal glutathione S-transferase 1)
